Organism: Homo sapiens
Source: HGNC gene groups

Members (101):
ABL1, ABL2, BCAR3, BLK, BLNK, BMX, BTK, CHN1, CHN2, CISH, CLNK, CRK, CRKL, CSK, DAPP1, FER, FES, FGR, FRK, FYN, GRAP, GRAP2, GRAPL, GRB10, GRB14,
GRB2, GRB7, HCK, HSH2D, INPP5D, INPPL1, ITK, JAK2, LCK, LCP2, LYN, MATK, NCK1, NCK2, PIK3R1, PIK3R2, PIK3R3, PLCG1, PLCG2, PTK6, PTPN11, PTPN6, RASA1, SH2B1, SH2B2,
SH2B3, SH2D1A, SH2D1B, SH2D2A, SH2D3A, SH2D3C, SH2D4A, SH2D4B, SH2D6, SH2D7, SH3BP2, SHB, SHC1, SHC2, SHC3, SHC4, SHD, SHE, SHF, SLA, SLA2, SOCS1, SOCS2, SOCS3, SOCS4,
SOCS5, SOCS6, SOCS7, SRC, SRMS, STAP1, STAT1, STAT2, STAT3, STAT4, STAT5A, STAT5B, STAT6, SUPT6H, SYK, TEC, TNS1, TNS2, TNS3, TNS4, TXK, VAV1, VAV2, VAV3, YES1,
ZAP70

Gene group: SH2 domain containing
Identifier: HGNC group 741
